# 1-aminobenzotriazole

Organism: Homo sapiens
Source: DSigDB
Evidence: PubChem bioassay activity

Targets (3):
- CYP1A2 (cytochrome P450 family 1 subfamily A member 2)
- CYP3A4 (cytochrome P450 family 3 subfamily A member 4): Potency 6.3096 uM
- ITGA4 (integrin subunit alpha 4)
